Gene set: PMC6385390 F4
Species: Homo sapiens
Database: Enrichr library PFOCR Pathways 2023
Study: PMC6385390
Set type: genes read from a pathway figure of a published paper
Resource: https://pfocr.wikipathways.org/

Genes (50):
AHNAK, AKAP12, ALDH1A3, ATXN1, BRIX1, CADM1, EIF1B, FTL, FTL1-PS2, FYCO1, GSR, HLA-B, HNRNPUL2, IGFBP3, KCTD12, LSS, MACROH2A1, MAPRE2, MAT2A, MYBBP1A, NIFK, NOD1, NOD2, PDLIM3, PGM1,
PRDX1, RAB1A, RACGAP1, RPL13A, RPL18, RPL3, RPL32, RPL32P4, RPL36AL, RPL4, RPL6, RPL6L, RPL7, RRM2, RSL1D1, RTF1, SDF2L1, SEC23B, SERPINE1, SHCBP1, STAT5A, STAT5B, STAT6, SVIL, TPP1
